Organism: Caenorhabditis elegans
Source: WormEnrichr library GO Biological Process GeneRIF Predicted zscore
Set type: genes predicted for the term from their co-expression with genes already linked to it

Genes (200):
gei-4, lrk-1, F46H5.4, sax-3, plx-2, C52B9.8, dpy-22, scd-1, aat-3, lst-6, lin-17, zfp-1, zag-1, mab-20, din-1, chd-7, unc-26, sur-2, F20C5.6, csk-1, spc-1, bet-2, pqn-65, mtm-3, pqn-80,
coh-1, inx-3, mbk-2, ptp-1, miz-1, pac-1, fmil-1, hmr-1, rig-1, grdn-1, magi-1, ptp-3, syg-1, tam-1, chd-3, nlr-1, wdfy-3, lgl-1, mrck-1, sdn-1, syg-2, cdh-4, cls-3, dpy-21, let-526,
mig-10, pha-4, Y64G10A.7, mec-8, B0198.3, F53B3.5, sea-2, T09B4.5, F14B4.1, toca-1, vab-15, unc-73, nhr-20, osg-1, pis-1, efn-4, bug-1, M02E1.1, daf-19, mig-38, unc-5, hmp-1, pqn-15, grk-1, F39C12.1,
pqn-87, rig-4, F47G4.4, C06B8.7, igcm-4, ldb-1, vav-1, R04E5.8, unc-34, sam-10, syd-9, dep-1, cnt-2, jac-1, K10C3.4, igcm-3, hst-3.2, lin-13, gap-2, ncx-3, tol-1, Y39G10AR.11, snx-27, cdc-25.2, ebax-1,
F26F12.3, mel-11, sop-2, rpi-2, ten-1, T26C12.3, unc-70, fmi-1, zoo-1, crb-1, chts-1, set-19, ztf-6, epg-7, nhl-3, afd-1, sma-9, lrp-2, lsy-12, gex-2, sup-26, vab-1, scpl-3, cbp-1, dip-2,
mtm-5, wnk-1, ced-11, K09F5.6, toe-4, pkn-1, apa-2, rin-1, let-418, daf-3, jmjd-3.1, ZK287.1, unc-44, cdh-3, ceh-6, spat-3, sor-1, nurf-1, plx-1, ogt-1, sax-7, lit-1, cfz-2, sma-1, trpp-9,
vps-50, vab-3, hpk-1, ddr-2, K01A2.3, ceh-20, egl-30, lron-11, src-1, W03G11.4, unc-84, dys-1, ncam-1, atg-2, ceh-58, myrf-2, smk-1, rpm-1, epc-1, pqn-41, lrch-1, sdc-3, ceh-44, pbrm-1, nsy-1,
lin-59, set-16, syd-2, ssl-1, cam-1, egl-27, anoh-2, rbr-2, atf-6, egl-46, gei-8, trr-1, elks-1, gogo-1, baz-2, sup-37, daf-1, Y43F8C.3, dpy-27, arrd-4, dlg-1, kal-1, madd-2, unc-40, unc-33

Gene set: negative regulation of developmental growth (GO:0048640)
